Organism: Rattus norvegicus
Source: Gene Ontology annotations
Aspect: cellular component
Evidence codes: IEA electronic annotation; ISO sequence orthology

Genes annotated directly (1):
- Nup214 (nucleoporin 214): located in, IEA; ISO

GO term: cytoplasmic side of nuclear pore
The side of the nuclear pore complex (NPC) that faces the cytoplasm.
Identifier: GO:1990876
Synonyms: cytoplasmic side of NPC; cytoplasmic side of nuclear pore complex; cytoplasmic side of nucleopore
Parent terms: is a cellular anatomical structure; part of nuclear pore
